GO term: ubiquitin ligase complex scaffold activity
Species: Homo sapiens
Database: Gene Ontology annotations
Description: The binding activity of a molecule that brings together an ubiquitin ligase and an ubiquitin ligase-substrate adaptor, permitting those molecules to function in a coordinated way.
Identifier: GO:0160072
Parent terms: is a protein complex scaffold activity
Aspect: molecular function
Evidence codes: IBA biological aspect of ancestor; IDA direct assay; IEA electronic annotation; ISS sequence or structural similarity

Genes annotated directly (10):
- CUL1 (cullin 1): enables, IDA (part of positive regulation of canonical NF-kappaB signal transduction; part of proteasome-mediated ubiquitin-dependent protein catabolic process; has input RBX1; has input FBXW11; directly positively regulates ubiquitin-like ligase-substrate adaptor activity) PMID:10644755; IDA (part of proteasome-mediated ubiquitin-dependent protein catabolic process; directly positively regulates ubiquitin-like ligase-substrate adaptor activity) PMID:10644755; IDA (directly positively regulates ubiquitin-like ligase-substrate adaptor activity) PMID:10644755; IDA (part of proteasome-mediated ubiquitin-dependent protein catabolic process; part of protein K48-linked ubiquitination; occurs in nucleus; directly positively regulates ubiquitin-like ligase-substrate adaptor activity) PMID:15145941; 7 more
- CUL2 (cullin 2): enables, IDA (part of ubiquitin-dependent protein catabolic process via the C-end degron rule pathway; directly positively regulates ubiquitin-like ligase-substrate adaptor activity) PMID:29779948; ISS (part of proteasome-mediated ubiquitin-dependent protein catabolic process; part of negative regulation of beige fat cell differentiation; directly positively regulates ubiquitin-like ligase-substrate adaptor activity); IBA; IEA
- CUL3 (cullin 3): enables, IDA (part of cellular response to oxidative stress; part of proteasome-mediated ubiquitin-dependent protein catabolic process; directly positively regulates ubiquitin-like ligase-substrate adaptor activity) PMID:15601839; IDA (part of proteasome-mediated ubiquitin-dependent protein catabolic process; directly positively regulates ubiquitin-like ligase-substrate adaptor activity) PMID:15601839; IDA (directly positively regulates ubiquitin-like ligase-substrate adaptor activity) PMID:15601839; IDA (part of proteasome-mediated ubiquitin-dependent protein catabolic process; has input TNFAIP1) PMID:19782033; 7 more
- CUL4A (cullin 4A): enables, IDA (part of spermatogenesis; part of ubiquitin-dependent protein catabolic process via the C-end degron rule pathway; occurs in spermatocyte; occurs in cytoplasm; directly positively regulates ubiquitin-like ligase-substrate adaptor activity) PMID:34065512; IDA (part of T cell activation; part of ubiquitin-dependent protein catabolic process via the C-end degron rule pathway; occurs in activated CD4-positive, alpha-beta T cell; occurs in cytoplasm; has input RBX1) PMID:34065512; IBA
- CUL4B (cullin 4B): contributes to, IDA (part of proteasome-mediated ubiquitin-dependent protein catabolic process; occurs in nucleus; directly positively regulates ubiquitin-like ligase-substrate adaptor activity) PMID:25970626
- CUL5 (cullin 5): enables, IDA (part of proteasome-mediated ubiquitin-dependent protein catabolic process; directly positively regulates ubiquitin-like ligase-substrate adaptor activity) PMID:22190037; IDA PMID:23897481; IDA PMID:26598620; IDA PMID:27910872; 6 more
- CUL7 (cullin 7): enables, IDA PMID:18498745; IBA
- CUL9 (cullin 9): enables, IBA
- DDB1 (damage specific DNA binding protein 1): contributes to, IDA (part of proteasome-mediated ubiquitin-dependent protein catabolic process; occurs in nucleus; directly positively regulates ubiquitin-like ligase-substrate adaptor activity) PMID:25970626 | enables, IDA (part of proteasome-mediated ubiquitin-dependent protein catabolic process; part of epigenetic programming in the zygotic pronuclei; occurs in trophoblast cell; occurs in nucleus; directly positively regulates ubiquitin-like ligase-substrate adaptor activity) PMID:30111536; IDA (part of spindle assembly involved in female meiosis; part of proteasome-mediated ubiquitin-dependent protein catabolic process; directly positively regulates ubiquitin-like ligase-substrate adaptor activity) PMID:31492966
- SKP1 (S-phase kinase associated protein 1): enables, IDA (part of proteasome-mediated ubiquitin-dependent protein catabolic process; part of protein K48-linked ubiquitination; occurs in nucleus) PMID:15145941; IDA (directly positively regulates ubiquitin-like ligase-substrate adaptor activity) PMID:15145941; IDA (part of proteasome-mediated ubiquitin-dependent protein catabolic process; directly positively regulates ubiquitin ligase complex scaffold activity) PMID:15145941; IDA (part of protein K48-linked ubiquitination; directly positively regulates ubiquitin ligase complex scaffold activity) PMID:23263282
